GO term: glycerolipid metabolic process
Species: Macaca mulatta
Database: Gene Ontology annotations
Description: The chemical reactions and pathways involving glycerolipids, any lipid with a glycerol backbone. Diacylglycerol and phosphatidate are key lipid intermediates of glycerolipid biosynthesis.
Identifier: GO:0046486
Synonyms: glycerolipid metabolism
Parent terms: is a lipid metabolic process
Child terms with annotated genes: acylglycerol metabolic process (77); glycerophospholipid metabolic process (236); glycerolipid biosynthetic process (165); glycerolipid catabolic process (52)
Aspect: biological process
Evidence codes: IBA biological aspect of ancestor; IEA electronic annotation

Genes annotated directly (2):
- DGKQ (diacylglycerol kinase theta): involved in, IBA; IEA
- DGKE (diacylglycerol kinase epsilon): involved in, IEA; IBA

Genes annotated directly: involved in, IEA (11):
DGKG DGKK DGKD DGAT1 AGK DGKZ GAL3ST1 DGKI DGKB DGKH DGKA

Further genes annotated to more specific terms (274):
CHKB, APOC1, APOA4, PIGM, PLA2G4E, OCRL, LPIN3, ETNK1, LPIN1, ENPP2, PLD2, SMG1, APOA1, NR1H3, GK, ITPKC, PLA2G7, LIPC, MPPE1, MBOAT1, PLA2G4A, DGAT2L6, MTMR3, PI4K2B, PLA2G2D,
PITPNM2, MTMR9, NAPEPLD, PLCH2, GK2, PLA2G4C, SMPD4, PIGA, PIP5K1B, ACP6, INPP5F, ABHD3, AWAT2, PLA2G15, MOGAT1, CETP, HDHD5, AGPAT1, ITPKA, PGAP2, ITPKB, AGMO, LOC718510, CPS1, PIGL,
INPP1, FABP6, LPIN2, PNLIPRP2, PIP4K2A, MTMR8, AGPAT2, SYNJ2, ABHD16A, PLCB1, HYCC2, IMPA2, LPCAT1, OC90, MCM8, PLCH1, PIGC, MBOAT7, PIP4K2B, ATG14, PIK3CD, SEL1L, APOA5, DAGLB, PIKFYVE,
CDIPT, PIK3CG, PLAAT1, FABP4, PNLIP, FIG4, LIPI, PLA2G4B, PIP4P1, PLCE1, PIGX, PIGV, MTMR2, PLA2G3, CDS2, EFR3B, LCLAT1, APOBR, AGPAT5, MTMR1, LPCAT4, CHKA, PLAAT4, PLA2G5, PIGW,
PIK3C3, PIGO, PON1, PIK3CB, PNPLA4, PLD1, PLA2G4D, PIGN, OSBPL5, MOGAT2, BPNT1, DAGLA, GDPD1, PLCL1, PLCL2, INPP5K, PLA2G2F, HOGA1, GNPAT, SELENOI, TMEM41A, PLA2G4F, FITM2, LOC114675509, VAC14,
LPCAT2, ABHD5, CHPT1, PIGG, A0A5F8A3Q1, PLCG1, MTM1, PIGH, PNPLA5, GDPD3, PLCB3, APOE, TAFAZZIN, PLA2G2A, PCYT2, MTMR4, SLC44A5, MTMR6, BPNT2, INPP5D, FAR1, ABHD6, GPAT3, DPM1, PLAAT5,
CRLS1, PEMT, PTPMT1, LYPLA2, MOGAT3, LOC705001, ABHD12, MTMR7, LCAT, PIP5KL1, PIK3R4, GK5, LIPH, INPP4B, INPP5B, TMEM150A, IP6K2, LPCAT3, MBOAT2, PIGK, ABCA3, LPGAT1, PGS1, PLA2G1B, LIPE,
CWH43, PIP4P2, PIGP, PTDSS1, HYCC1, INPP5E, TAMM41, PNPLA3, PGP, PLCB4, PIGB, PTEN, PNPLA7, PIGF, AADAC, ABHD16B, IP6K1, DGAT2, NAAA, ABHD12B, CDS1, GPAM, PGAP4, PLCB2, ARV1,
ABHD8, PI4KB, TTC7A, PIGU, IMPA1, PGAP3, PLA2G2E, LOC717517, PNPLA2, SERAC1, PCYT1A, INPPL1, UVRAG, PNLIPRP3, PCYT1B, SLC44A1, SLC44A3, GPAT4, INPP5A, PNLIPRP1, PLA2G6, PI4K2A, PIP5K1A, APOC1A, ABHD2,
APOA2, SYNJ1, PIGZ, GPCPD1, TMEM68, PIP5K1C, INPP5J, BECN1, APOB, SLC44A4, ABHD4, PIK3C2B, PITPNM1, LIPG, INPP4A, LMF1, PIK3C2A, PLCD1, SIRT1, PNPLA1, PNPLA8, PIK3CA, TTC7B, A0A5F8AAQ7, HADHA,
OSBPL8, LPL, PRDX6, MGLL, A0A5F7ZPL9, PIP4K2C, ABHD18, IP6K3, SLC44A2, PLCG2, PIGQ, CEPT1, PI4KA, PLA2G2C, PIK3C2G, PISD, PTDSS2, GPAT2, PLAAT3, ETNK2, CLN3, PIGS, SACM1L, FABP1
